# Torrance type platyspondylic dysplasia

Organism: Homo sapiens
Source: Rat Genome Database disease ontology annotations
Evidence codes: EXP inferred from experiment; IAGP association of genotype and phenotype; ISO sequence orthology

An osteochondrodysplasia characterized by decreased ossification of the skull base, disc-like platyspondyly, short thin ribs, hypoplastic pelvis with wide sacrosciatic notches and flat acetabular roof, and short tubular long bones with metaphyseal cupping that has material basis in heterozygous mutation in the COL2A1 gene on chromosome 12q13.11.

Genes annotated directly (5):
- B4GALT7 (beta-1,4-galactosyltransferase 7): IAGP from ClinVar PMID:25741868
- COL1A1 (collagen type I alpha 1 chain): IAGP from ClinVar PMID:25741868
- COL2A1 (collagen type II alpha 1 chain): EXP from CTD; IAGP from ClinVar; IAGP from OMIM; 14 more
- DYNC2H1 (dynein cytoplasmic 2 heavy chain 1): IAGP from ClinVar PMID:19361615
- FGFR3 (fibroblast growth factor receptor 3): IAGP from ClinVar PMID:10053006

Identifier: DOID:0111508
Synonyms: lethal short-limbed platyspondylic dwarfism, Torrance type; lethal skeletal dysplasia; Platyspondylic Chondrodysplasia, Torrance-Luton Type; platyspondylic dysplasia, Torrance-Luton type; Platyspondylic Lethal Skeletal Dysplasia, Torrance Type; Platyspondylic Skeletal Dysplasia, Torrance Type
Parent terms: is a thanatophoric dysplasia
